Set: PAIP1
Species: Homo sapiens
Database: Harmonizome dataset Pathway Commons Protein-Protein Interactions
Description: poly(A) binding protein interacting protein 1. The protein encoded by this gene interacts with poly(A)-binding protein and with the cap-binding complex eIF4A. It is involved in translational initiation and protein biosynthesis. Overexpression of this gene in COS7 cells stimulates translation. Alternative splicing occurs at this locus and three transcript variants encoding three distinct isoforms have been identified. [provided by RefSeq, Jul 2008] (NCBI Entrez Gene Database, 10605)
Link: http://www.ncbi.nlm.nih.gov/gene/10605
Set type: interacting protein
Association: protein-protein associations from low-throughput or high-throughput protein-protein interaction data
Measurement: association by data aggregation

Genes (103):
- ADSL (adenylosuccinate lyase)
- BMI1 (BMI1 proto-oncogene, polycomb ring finger)
- CAND1 (cullin associated and neddylation dissociated 1)
- CBX6 (chromobox 6)
- CIRBP (cold inducible RNA binding protein)
- CNOT10 (CCR4-NOT transcription complex subunit 10)
- CNOT11 (CCR4-NOT transcription complex subunit 11)
- CNOT12 (CCR4-NOT transcription complex subunit 12)
- CNOT2 (CCR4-NOT transcription complex subunit 2)
- CNOT3 (CCR4-NOT transcription complex subunit 3)
- CNOT4 (CCR4-NOT transcription complex subunit 4)
- CNOT6 (CCR4-NOT transcription complex subunit 6)
- CNOT6L (CCR4-NOT transcription complex subunit 6 like)
- CNOT7 (CCR4-NOT transcription complex subunit 7)
- CNOT8 (CCR4-NOT transcription complex subunit 8)
- CNOT9 (CCR4-NOT transcription complex subunit 9)
- CSDE1 (cold shock domain containing E1)
- CUL3 (cullin 3)
- DHX8 (DEAH-box helicase 8)
- DMWD (DM1 locus, WD repeat containing)
- EIF4A1 (eukaryotic translation initiation factor 4A1)
- H1-10 (H1.10 linker histone)
- HNRNPA0 (heterogeneous nuclear ribonucleoprotein A0)
- HNRNPA1 (heterogeneous nuclear ribonucleoprotein A1)
- HNRNPA2B1 (heterogeneous nuclear ribonucleoprotein A2/B1)
- HNRNPAB (heterogeneous nuclear ribonucleoprotein A/B)
- HNRNPD (heterogeneous nuclear ribonucleoprotein D)
- HNRNPK (heterogeneous nuclear ribonucleoprotein K)
- HNRNPR (heterogeneous nuclear ribonucleoprotein R)
- HNRNPU (heterogeneous nuclear ribonucleoprotein U)
- ILF3 (interleukin enhancer binding factor 3)
- MMP2 (matrix metallopeptidase 2)
- MPO (myeloperoxidase)
- NUBP2 (NUBP iron-sulfur cluster assembly factor 2, cytosolic)
- NUCLEOLIN (nucleolin multifunctional protein)
- NUP160 (nucleoporin 160)
- PABPC1 (poly(A) binding protein cytoplasmic 1)
- PABPN1 (poly(A) binding protein nuclear 1)
- PAN2 (poly(A) specific ribonuclease subunit PAN2)
- PAN3 (poly(A) specific ribonuclease subunit PAN3)
- PARN (poly(A)-specific ribonuclease)
- PARP1 (poly(ADP-ribose) polymerase 1)
- PDCD4 (programmed cell death 4)
- PHLPP1 (PH domain and leucine rich repeat protein phosphatase 1)
- PHLPP2 (PH domain and leucine rich repeat protein phosphatase 2)
- PRKDC (protein kinase, DNA-activated, catalytic subunit)
- RAD51AP1 (RAD51 associated protein 1)
- RBM14 (RNA binding motif protein 14)
- RBMX (RNA binding motif protein X-linked)
- RPA1 (replication protein A1)
- RPA2 (replication protein A2)
- RPA3 (replication protein A3)
- RPL17 (ribosomal protein L17)
- RPL22 (ribosomal protein L22)
- RPL23 (ribosomal protein L23)
- RPL23A (ribosomal protein L23a)
- RPL24 (ribosomal protein L24)
- RPL27A (ribosomal protein L27a)
- RPL31 (ribosomal protein L31)
- RPL35 (ribosomal protein L35)
- RPL36A (ribosomal protein L36a)
- RPL37 (ribosomal protein L37)
- RPL8 (ribosomal protein L8)
- RPS10 (ribosomal protein S10)
- RPS11 (ribosomal protein S11)
- RPS13 (ribosomal protein S13)
- RPS14 (ribosomal protein S14)
- RPS15A (ribosomal protein S15a)
- RPS17 (ribosomal protein S17)
- RPS18 (ribosomal protein S18)
- RPS2 (ribosomal protein S2)
- RPS23 (ribosomal protein S23)
- RPS24 (ribosomal protein S24)
- RPS25 (ribosomal protein S25)
- RPS26 (ribosomal protein S26)
- RPS28 (ribosomal protein S28)
- RPS29 (ribosomal protein S29)
- RPS3 (ribosomal protein S3)
- RPS3A (ribosomal protein S3A)
- RPS4X (ribosomal protein S4 X-linked)
- RPS6 (ribosomal protein S6)
- RPS7 (ribosomal protein S7)
- RPS8 (ribosomal protein S8)
- RPS9 (ribosomal protein S9)
- RTCA (RNA 3'-terminal phosphate cyclase)
- SDF4 (stromal cell derived factor 4)
- SRP14 (signal recognition particle 14)
- SRP9 (signal recognition particle 9)
- SRSF3 (serine and arginine rich splicing factor 3)
- SSBP1 (single stranded DNA binding protein 1)
- SYNCRIP (synaptotagmin binding cytoplasmic RNA interacting protein)
- TPM3 (tropomyosin 3)
- TPM4 (tropomyosin 4)
- UBC (ubiquitin C)
- UBR5 (ubiquitin protein ligase E3 component n-recognin 5)
- UCHL5 (ubiquitin C-terminal hydrolase L5)
- UPF2 (UPF2 regulator of nonsense mediated mRNA decay)
- USP12 (ubiquitin specific peptidase 12)
- USP39 (ubiquitin specific peptidase 39)
- WDR20 (WD repeat domain 20)
- WDR48 (WD repeat domain 48)
- XRCC5 (X-ray repair cross complementing 5)
- XRCC6 (X-ray repair cross complementing 6)
